Highly expressed in Thymocyte CD34
Rattus norvegicus, miEAA, Cellular miRNAome Highly expressed mature

microRNAs (7):
rno-let-7c-5p, rno-let-7f-5p, rno-miR-16-5p, rno-miR-181a-5p, rno-miR-181b-5p, rno-miR-191a-5p, rno-miR-92a-3p
